Organism: Homo sapiens
Source: DisGeNET, all sources
Class: Congenital Abnormality

Score 0.1 to 0.3 (26):
AKT1, RERE, CHRNG, ELN, EMD, GABRD, GTF2I, LIMK1, DDR2, PPARG, PTCH1, PTEN, RFC2, SKI, SLC16A2, CLIP2, KCNAB2, PTCH2, BAZ1B, GTF2IRD1, FIG4, ZMPSTE24, TBL2, SUFU, PRDM16,
WDR81

Disease: Congenital anomaly of neck
UMLS: C0266623
